somite 20
Danio rerio, ZFIN single-gene phenotypes, by affected structure or process

Undifferentiated mesodermal component of early trunk or tail segment 20 or metamere, derived from paraxial mesoderm; forms the myotome, sclerotome and perhaps dermatome.

Identifier: ZFA:0000156
Parent terms: is a somite
Aspect: zebrafish anatomy

Genes whose perturbation gives this phenotype (1):
- supt6h (SPT6 homolog, histone chaperone and transcription elongation factor): (aplastic) supt6h<sbu2/sbu2> ZDB-PUB-070629-6
